ISG15 antiviral mechanism
Homo sapiens, miEAA, miRPathDB Reactome mature

microRNAs (22):
hsa-miR-8067, hsa-miR-125b-5p, hsa-miR-3161, hsa-miR-221-3p, hsa-miR-3143, hsa-miR-140-5p, hsa-miR-6716-5p, hsa-miR-4475, hsa-miR-30a-3p, hsa-miR-1203, hsa-miR-423-3p, hsa-miR-6730-5p, hsa-miR-15b-5p, hsa-miR-744-5p, hsa-miR-181b-5p, hsa-miR-653-5p, hsa-miR-615-3p, hsa-miR-34a-5p, hsa-miR-146a-5p, hsa-miR-5007-5p, hsa-miR-376a-2-5p, hsa-miR-6508-5p
